microRNA set: DNA replication-dependent chromatin assembly (GO:0006335)
Species: Homo sapiens
Database: miEAA, GO Annotations indirect mature

microRNAs (200):
hsa-let-7b-5p hsa-let-7e-5p hsa-miR-1-3p hsa-miR-1-5p hsa-miR-106b-5p hsa-miR-10a-5p hsa-miR-10b-5p hsa-miR-1183 hsa-miR-1202 hsa-miR-122-5p hsa-miR-1228-3p hsa-miR-124-3p hsa-miR-1267 hsa-miR-1273h-5p hsa-miR-1277-5p hsa-miR-128-3p hsa-miR-1285-3p hsa-miR-129-5p hsa-miR-130b-3p hsa-miR-130b-5p hsa-miR-132-3p hsa-miR-147a hsa-miR-154-3p hsa-miR-155-5p hsa-miR-17-5p
hsa-miR-186-5p hsa-miR-18a-3p hsa-miR-190a-3p hsa-miR-1910-5p hsa-miR-193b-3p hsa-miR-193b-5p hsa-miR-196a-3p hsa-miR-203b-3p hsa-miR-205-5p hsa-miR-20a-5p hsa-miR-20b-5p hsa-miR-212-3p hsa-miR-212-5p hsa-miR-214-3p hsa-miR-216a-3p hsa-miR-223-5p hsa-miR-23a-5p hsa-miR-23b-5p hsa-miR-24-3p hsa-miR-26a-5p hsa-miR-26b-5p hsa-miR-29a-3p hsa-miR-29b-3p hsa-miR-29c-3p hsa-miR-302c-5p
hsa-miR-30b-3p hsa-miR-30c-1-3p hsa-miR-30c-2-3p hsa-miR-3122 hsa-miR-3127-3p hsa-miR-3133 hsa-miR-3148 hsa-miR-3170 hsa-miR-3187-3p hsa-miR-3187-5p hsa-miR-3194-3p hsa-miR-324-5p hsa-miR-329-3p hsa-miR-339-5p hsa-miR-340-5p hsa-miR-342-3p hsa-miR-34a-5p hsa-miR-362-3p hsa-miR-3663-5p hsa-miR-3667-3p hsa-miR-3667-5p hsa-miR-367-5p hsa-miR-3672 hsa-miR-3677-5p hsa-miR-3681-3p
hsa-miR-3689a-3p hsa-miR-3689b-3p hsa-miR-3689c hsa-miR-371a-5p hsa-miR-371b-5p hsa-miR-372-5p hsa-miR-373-5p hsa-miR-378a-5p hsa-miR-383-3p hsa-miR-3908 hsa-miR-3911 hsa-miR-3913-5p hsa-miR-3924 hsa-miR-3941 hsa-miR-3942-5p hsa-miR-3972 hsa-miR-3978 hsa-miR-423-3p hsa-miR-4252 hsa-miR-4284 hsa-miR-429 hsa-miR-4294 hsa-miR-431-5p hsa-miR-4421 hsa-miR-4423-5p
hsa-miR-4435 hsa-miR-450a-1-3p hsa-miR-451b hsa-miR-455-3p hsa-miR-4635 hsa-miR-4680-5p hsa-miR-4696 hsa-miR-4701-5p hsa-miR-4703-5p hsa-miR-4716-5p hsa-miR-4725-5p hsa-miR-4755-3p hsa-miR-4766-3p hsa-miR-4781-3p hsa-miR-4789-3p hsa-miR-4789-5p hsa-miR-4793-3p hsa-miR-484 hsa-miR-487a-3p hsa-miR-5003-3p hsa-miR-5006-5p hsa-miR-500a-5p hsa-miR-5011-5p hsa-miR-504-3p hsa-miR-508-5p
hsa-miR-5092 hsa-miR-511-3p hsa-miR-516b-5p hsa-miR-5189-5p hsa-miR-519d-3p hsa-miR-548s hsa-miR-552-5p hsa-miR-5682 hsa-miR-5691 hsa-miR-5693 hsa-miR-5696 hsa-miR-5699-3p hsa-miR-570-3p hsa-miR-574-5p hsa-miR-579-3p hsa-miR-581 hsa-miR-588 hsa-miR-590-3p hsa-miR-603 hsa-miR-607 hsa-miR-6083 hsa-miR-612 hsa-miR-6124 hsa-miR-6131 hsa-miR-616-5p
hsa-miR-640 hsa-miR-644a hsa-miR-6501-3p hsa-miR-6501-5p hsa-miR-6512-3p hsa-miR-6513-5p hsa-miR-661 hsa-miR-664b-3p hsa-miR-6720-5p hsa-miR-6731-5p hsa-miR-6734-3p hsa-miR-6741-5p hsa-miR-6748-5p hsa-miR-6756-3p hsa-miR-6759-3p hsa-miR-6759-5p hsa-miR-6767-3p hsa-miR-6779-5p hsa-miR-6780a-5p hsa-miR-6788-5p hsa-miR-6793-5p hsa-miR-6805-3p hsa-miR-6818-5p hsa-miR-6832-5p hsa-miR-6849-3p
hsa-miR-6855-5p hsa-miR-6860 hsa-miR-6864-3p hsa-miR-6867-5p hsa-miR-6868-3p hsa-miR-6871-3p hsa-miR-6878-5p hsa-miR-6890-5p hsa-miR-7158-3p hsa-miR-744-3p hsa-miR-766-3p hsa-miR-767-5p hsa-miR-7703 hsa-miR-7977 hsa-miR-8055 hsa-miR-8070 hsa-miR-8085 hsa-miR-8485 hsa-miR-887-5p hsa-miR-924 hsa-miR-92a-3p hsa-miR-92b-3p hsa-miR-93-3p hsa-miR-93-5p hsa-miR-939-3p
